Organism: Homo sapiens
Source: miEAA, NPInter precursor

microRNAs (4):
hsa-mir-29c, hsa-mir-32, hsa-mir-6766, hsa-mir-6807

microRNA set: ASAP2
